Organism: Homo sapiens
Source: Harmonizome dataset DISEASES Text-mining Gene-Disease Association Evidence Scores 2025
Set type: disease
Association: gene-disease associations from automated text-mining of biomedical literature
Measurement: association by text-mining

Genes (270):
OXT SDC1 IL1B IL6 TNF TLR4 CXCL8 HP UNK IL10 TLR2 AMH GNRH1 TRAPPC13 IL1A PTGS2 PTGES MPO LTF NFKBIA IFNG DEFB105B HOXA10 ALB IGFBP1
CRP IGF1 MYD88 CD4 TGFB1 DEFB105A IL17A TLR1 SLCO2A1 TLR6 NFKB1 NLRP3 CASP1 PRL ESR1 ACTB PGR SLPI NCAM1 LIF IL4 IL18 GAPDH HMOX1 CCL2
CCL5 LY96 MUC1 CSF3 DEFB1 CD8A CD68 INS NEU1 MMP9 CXCL5 DEFB4A NANP PXDN IL1RN TRAF6 IL2 PXDNL SAA2 PAEP AKT1 SAA1 FN1 CXCL1 PTPRC
CASP3 CRISP3 PTGER4 ISG15 BCL2 PGLYRP1 CXCL10 OXTR ORM2 CYP19A1 DEFB4B GSDMD FSHR CSF2 TCEAL4 ESR2 DAPL1 MMP2 CCL4 TLR3 CTSG BAX LBR PIK3CA BZW1
OVGP1 PIK3CG PIK3CD ORM1 PIK3CB CXCL3 IL11 PRXL2B SLC27A6 GDF9 LHCGR STAT3 HSPD1 PIBF1 TJP1 CDH1 MMP8 NAPEPLD CTNNB1 MX2 CP EGF OCLN JUN LBP
WNT4 LYSMD2 CCK CD163 TVP23A GPX3 CD38 CCDC13 MROH2B TBC1D24 CCL20 TIMP1 GAL PTGDS TLR9 CXCL13 CSH1 TLR10 ARRB1 FOXP3 C3 INHBA IL13 MTOR IL1R1
CSH2 MAPK3 CD83 KRTAP17-1 PPARG DEFB107A FCGR3B CD9 F2 TXNIP NOD1 SIRT1 RSAD2 CLDN3 S100A12 NAAA EHD4 ITGB2 FCGR3A F3 FAM181A MMP3 CCL3 LEP CD44
CCN2 IGFBP2 KEAP1 ERVFRD-1 IRAK1 POTEF TEX28 FGF9 NEK7 HLA-G DSPP IL1R2 TP53 FGF16 TRIM74 ICAM1 GPX7 ENG PEPD IRF3 FGF7 VCAM1 GPX6 GPX8 GPX5
IL15 TAC1 ERV3-1 HOXA11 UXT NQO1 NFE2L2 GPX2 HIF1A DEFB103A LCN2 FGF10 CDH2 ERVW-1 PGF GPT IDO1 FGF22 SERPINH1 FGF17 FGF18 FGF4 FGF3 FGF6 ELANE
FGF20 SHC2 FGF5 CAMP ZNF81 HSD3B1 HMGB1 FGF8 PF4 AKR1C3 CHUK SELL PTGES3 FGF2 HLA-C IGF2 NOS2 CSF1 PLA2G10 TGFB3 CFAP69 PLG IFNB1 CASP8 PTGS1
IL22 ITGAL IL5 TPRG1L MON1B SMAD3 LYZ ITGB3 TLR5 NPY OLFML1 IL33 TGIF1 PLA2G4B TLR7 RPL19 MMP1 SERF1B TREM1 CASP9

Gene list: Endometritis
